OV-56
Homo sapiens, Harmonizome dataset Sanger Dependency Map Cancer Cell Line Proteomics

cell line derived from Ovarian Carcinoma Metastasis (Cell Model Passports, SIDM00475)

Link: https://cellmodelpassports.sanger.ac.uk/passports/SIDM00475
Set type: cell line
Association: gene-cell line associations by differential expression of genes across cell lines
Measurement: protein expression by mass spectrometry

Higher abundance (100):
CRYZ MAZ PDIA6 DNMT3B LIMS1 ARF6 ITM2B PYGM RB1 RIPK2 CDA MIX23 PLOD2 PHC2 ALDH1B1 NCDN NDRG1 RBPMS RSU1 VN1R110P NYX HSPA5 ARFGAP3 DLG1 IL18R1
TXNDC12 NRAS TOP3A LDHAL6B NRP2 PPWD1 GLS RALB BIRC5 MIS18A PPP1R18 PDCD2 TPM1 LMAN2L QKI ATP6V0A2 DHFR SMPD1 SAA1 NPTN ITGB3 RCN1 SMS ERBB2 P4HA1
MYDGF CD81 ZFP36L1 ACSL4 LDHA SOD2 PICALM SDE2 YWHAZ CIZ1 RNASET2 MUC5B PFKP TNFRSF10B SERPINB2 KBTBD2 ABCF1 LOC105377329 CALR RRAS2 STAT1 SENP3 TMEM214 TPM2 KMT2D
MGME1 LAMP1 QRSL1 CASK UXS1 HLA-C GDA STK3 DOCK10 CDC27 SH2D3C CTSB HEXB CDCP1 ANPEP OR4A7P AKR1B1 PLCH1 TBC1D9B HLA-A PPIF STX12 FN1 HNRNPLL VRK3

Lower abundance (99):
SUDS3, THOC2, ARMC1, INTS1, PRKCD, USP39, ZKSCAN1, UBN1, DHX30, DDX56, SUPT6H, ARHGAP21, TAF5, ISCU, ICMT, RCL1, XAB2, ADNP, SVIP, DDX23, RBM15B, RBM34, SFSWAP, AASS, FRK,
PRPF6, THOC6, PRP4K, ATAD2, NFRKB, NCBP2, RPL7L1, HMGCR, RBMX2, DYNLL1, NCOR2, CYP51A1, PAK1IP1, HNRNPM, ZBTB21, DECR2, BCL7C, NSA2, AVL9, JMJD7, TRMT2A, HEMK2, DDX28, NOP10, RBM10,
RETSAT, BCL2L1, AK9, C2CD2, PRDM15, FCGBP, HIGD2A, TBCC, PDF, RPL37, CD2BP2, RAB39A, CDC5L, PPAN, TELO2, MOCS1, NAT14, DHRS4, POLR2A, FGFBP1, INTS3, GNL2, POLR2E, PAM, NAA40,
TTC33, PUS1, EHMT1, NFS1, MAX, QTRT1, NUP85, RBFA, NKAP, CHMP1B, GPATCH8, MTMR14, TRIM65, LOC105376559, RBM42, CNN1, EPHB4, FAM3A, PDE10A, RING1, TTC17, RBM28, RBM5, GCDH
